uridine catabolic process
Aspergillus nidulans FGSC A4, Gene Ontology annotations

The chemical reactions and pathways resulting in the breakdown of uridine, uracil riboside, a ribonucleoside very widely distributed but occurring almost entirely as phosphoric esters in ribonucleotides and ribonucleic acids.

Identifier: GO:0006218
Synonyms: uridine breakdown; uridine catabolism; uridine degradation
Parent terms: is a uridine metabolic process; is a pyrimidine ribonucleoside catabolic process
Aspect: biological process
Evidence codes: IBA biological aspect of ancestor

Genes annotated directly (1):
- ANIA_01115 (putative nucleoside hydrolase): involved in, IBA
